Organism: Homo sapiens
Source: GTRD 20.06 (part 1 of 4)
Method: at least one ChIP-seq meta-cluster of the factor in the promoter, -1000 to +100 bp from the transcription start site

Bound genes (9260):
ZNF687, TBCB, KLHL20, GCC2-AS1, PLA2G4B, NFKBIA, GATD1-DT, FH, PEDS1, ENSG00000239539, ARMC9, SIRAL2, ENSG00000259687, TCIRG1, KCTD21, METTL23, DAD1, ZNF276, FBH1, OSBPL1A, PMPCB, CWF19L1, CDON, UBE4A, ADGRG3,
ERI1, AC090398.1, LOC105370921, TXNDC17, LENG9, IL10, ADGRL1-AS1, PM20D2, CYSRT1, LRP11-AS1, PPID, TLN2, METTL26, KCNJ10, AC004908.2, CHAF1B, AC093458.1, ZC3H7A, GSR, HDAC4, ARID1B, LINC00671, TUBGCP3, MIR638, FBXO34-AS1,
IFNGR1, TAOK2, ENSG00000228144, RNU6-430P, NEK2-DT, MRPS16, KIAA0513, KCNK5, ETV1, TSEN2, DSCC1, SETD9, UPF1, VPS18, ENSG00000253582, TAFAZZIN, AOC1, MRFAP1L2, HACD1, DBR1, LGMN, SERTAD2, FOSL1, RNU6-1092P, MTMR4,
ATAD5, LOC124904695, ITIH1, LINC02482, RTN4IP1, SUN2, CEP295, CENPC, ESF1, TRIM41, APTX, ENSG00000197536, HERPUD1, TAF1, DCAF16, CCDC88A, ATP13A1, MAGEC1, PRELID3B, FLNC-AS1, GCLM, FAM167A, IL6ST-DT, CYP4V2, SMDT1,
VPS26A, ENSG00000233010, ARRB1, KATNA1, ZNF793, USP4, ENSG00000228274, VTRNA1-1, RN7SL833P, ENSG00000260899, ENSG00000253549, OTUD7A, CDC73, CDK5RAP3, GXYLT2, RPL29, VAMP1, RUSC2, UBE2R2-AS1, OAZ1, ENSG00000239523, NCOR1, CDNF, LINC00869, NECAP1,
JMJD8, RANBP10, SLC25A37, HEATR5A, WDR13, PARPBP, SDHAP1, KIF22, SMC3, PCP4, E2F1, TTC4, TRIM33, TMEM39B, ANKRD16, ZMIZ2, SKP2, ENSG00000244239, TACC3, SRSF6, ENSG00000203709, PXMP4, ACOT9, SLC39A9, ZMAT2,
NEURL4, NFS1, STON1-GTF2A1L, C11orf98, SRGAP2C, ENSG00000270177, USP28, CASP2, ASH2L, CLPTM1, CDC123, ZDHHC9, SCN4A, SMG1, GFI1B, B9D1, DHX57, ENSG00000253173, ARID1A, MTPN, ZNF286A, DHRS4, LINC02688, SCARNA2, ENSG00000243300,
ENSG00000283440, CALM1, BEND7, CNOT3, UXS1, GH2, REEP5, WNT10A, CHCHD10, RNF168, SLC5A2, ENSG00000261459, EPM2A-DT, BRMS1L, WDHD1, ENSG00000270136, FBXO31, TCERG1, CCDC150, RBAK-RBAKDN, SHCBP1L, COA5, MAP1LC3B, TM9SF4, OAZ2,
ENSG00000280129, MIR4659B, AC091965.1, FZD4, DGUOK, LYSMD3, EFNA3, SMG1P1, POLR2J2-UPK3BL1, GLB1L3, MAP2K2, DYNLL1, MIR5188, RN7SL303P, PLAT, LINC01446, SNAP29, SRPK1, PPP2CB, LOC124900462, PRDM11, BBLN, HEATR5B, LRRC37A, RPL12,
PPP2R5B, FGD5-AS1, ARHGEF26-AS1, BIRC2, MPHOSPH6, TFE3, WEE2-AS1, LOC100419928, HOXC8, MIB1, RNU6-673P, NDUFAF7, POLG-DT, DEFB133, SDAD1P1, SLC7A5P1, ABHD10, ENSG00000249014, PSMD7, MEFV, RBM5, CNKSR1, ZNF571, VPS9D1, VPS4A,
AFTPH, LOC102724135, LOC105370532, PIGT, NUDT1, ANGPTL6, SLC16A1, ALDH5A1, NLRP1, TXN, LARP1B, MVD, MIR4521, RRP7A, FSD1L, CREM, GRAMD4P7, PCCB, WEE1, CCDC9B, TNFSF9, STK17A, IQCH-AS1, DARS1, ALG9,
ERGIC3, TAF13, UNC119B, ENSG00000282278, P2RX5, AL132857.1, HOXA2, CELF3, ENSG00000179101, ENSG00000271362, FIGNL2-DT, MIR212, GALNS, MTX2, ENSG00000260643, LRRC14, CLDN12, SUGT1P4-STRA6LP-CCDC180, GCC1, MIR1302-3, BACE2, ERCC6L2, HSD17B3, AP003068.1, SF3B6,
HTT, RPL36A, PIDD1, ZCCHC7, RABL2B, STAM-DT, PGBD1, DPH5, TBCA, ENSG00000249996, PPP1CA, TOP3A, TKT, KANSL2, CALM3, CSNK1G3, INTS2, BECN1, CKS2, PARP2, MCCC2, AC079174.1, FAM13B, MRPL27, LIMA1,
PRKCG, DDERMMAL, ISY1-RAB43, ENOX2, ZCRB1, EPG5, ENSG00000232663, NOL10, PITHD1, ACTB, MZT1, MKNK1, ENSG00000267047, XPO6, RPP25L, EXO1, PCDHAC2, ILK, ARL5B, INTS10, YRDC, AC015912.3, APLP1, SRSF10, SELENBP1,
H3C9P, GIPC1, FBXW7, GLTC1, SMCR5, SLC25A19, SLC20A2, CAND2, HMOX1, CZIB, GLO1, KIF13B, PPWD1, SGK1, MYCBP2, IGF2-AS, PRKAR1B, ENSG00000266865, HNRNPD, CHMP1B, CRIPT, PVRIG, RPS27, SF3B3, GBF1,
AL162386.2, BCL10, ATP6V1F, HCG9, NOTCH2, AL138831.2, AL360181.1, CEP95, SNORA24, ABI2, TMOD3, THBS3-AS1, CASC18, NDUFAB1, ENSG00000137843, CTSS, THRA, SNX30-DT, ENSG00000280161, FST, GGCT, AC008738.1, EIF2AK4, PIAS1, HSPA13,
BRD4, SH3GLB1, TCTN3, SDE2, MTCYBP21, WNT2B, NSL1, SMYD2, TMEM177, RAD51AP1, CBR3-AS1, CHRNA10, ZNF501, PNRC1, FSCN1, GNAI3, SNHG31, NDUFV1-DT, ERO1B, RPL38, AC024267.6, WDR54, CRTC2, CDC7, WBP1,
ENSG00000159239, ENSG00000224358, ERLIN1, TRAPPC5, SNX2, NUF2, LOC124904522, CCL16, RPS13P8, AC105429.1, RBM4B, GOLM2, ATP13A4, ENSG00000232882, ENSG00000267140, TSPAN18, GSTO1, NGLY1, EME2, FTO, ZFYVE28, CNP, DNAI7, SF3A1, DYNLT2,
RPS3A, SDHAP4, ENSG00000164616, LINC01162, LARP4B-DT, RAB9A, TMED9, ENSG00000272762, HPCAL1, ENSG00000260874, DAXX, CARF, SCLY, NBEAL2, SLC22A31, SCN3B, STX16, ALKBH4, SNW1, SPATA31J1, DRC12, FZD8, ATG10, RANBP9, SSBP3P5,
ENSG00000271338, ADCK2, SLC39A13, CDC25C, TRAPPC10, MIR100HG, MET, KRT18, CRYL1, ETFBKMT, KCMF1, NABP1, HIPK3, SEM1, ZNF579, ENSG00000242337, RCN1, C7orf25, TBX6, RMND5A, INTS8, ZNF25, JOSD1, LARP4B, EXOC2,
ZDHHC17, AOPEP, RICTOR, ZNF529-AS1, OSGIN2, GLRX, ENSG00000212769, CR559946.1, ZFAND3, RN7SL260P, E2F4, GAN, NSRP1, RBBP5, FOXD1, ARIH2, RRP15, SEC22C, ROBO3, ENSG00000214584, ENSG00000279721, HLA-A, FOXP1, FNDC3A, AC103925.1,
TMCO1, GLUD1P3, TMC4, TFB1M, BUB1, ENSG00000225406, ALDH6A1, RNU6-877P, TGFB1, ZC3H12A, DCTN1, ABRAXAS2, ENSG00000230562, MIR676, URM1, EDEM3, ARL14EP, PATL1, MLKL, AP3S1, CYB5D2, ITSN1, GET3, CNKSR3, ENSG00000256206,
SEMA4A, AC007250.1, PSMB6, BCOR, LRRC43, DIPK2A, SDF4, ZNF770, KLF2-DT, HIRA, HSPBAP1, RSU1, WASHC2A, MIR99AHG, ZNF816, MIR148B, RIOK3, SMG7-AS1, RAP1GAP, CA8, FOXK1, NOB1, CRYZL2P-SEC16B, ENSG00000233990, ERCC5,
ATG14, EAF1, MAPKAPK3, SNX29-AS2, HNRNPAB, TASOR, ZC3H13, MRTFA-AS1, ENSG00000229862, SMARCA5, EXOC4, LTBP2, RPL37A, DLGAP1-AS3, FASTKD4, ACTR5, MYO1E, BPIFB9P, ZBTB34, AP001476.2, SNX11, WDR11, SLC15A4, AL365205.4, CORO1A,
ACOT13, RNF111, DNMBP, EBF2, OLMALINC, AMZ2, TCEAL7, SNAPIN, RBM11, DCAF12, AP2B1, AP3D1, CSTF2T, ALKBH2, AC110048.2, SUGCT, PLK3, LINC00240, BUD23, LCA5, ENSG00000215154, ZNF224, PPIH, PAPOLG, SCRN3,
RNU6-1154P, ENSG00000275674, PIP4K2B, IL5RA, CDC26, RNF166, LINC02754, MPP3, CD101-AS1, ENSG00000229970, APMAP, ST3GAL2, SSBP1, ENSG00000199831, TSG101, PDCD6, ATP6V1G2, ENSG00000237728, SUFU, ZNF385D-AS1, ENSG00000244490, LAMTOR3, PACRG, LRIF1, CACYBP,
AL355001.2, SLC48A1, EEF2, BEND3, LOC124900399, AC243571.2, PRELID3A, FAM227A, TNNI1, NAV2, UMPS, RPL17-C18orf32, LHX2, SLC75A1, ABCA11P, FXR1, PKIA, FAM228B, ZNF143, FBXO5, KCTD10, AKR7A2, AK7, SIPA1L2, POLR2J,
ZCCHC17, LINC03011, ENSG00000247324, DNAJB12, DCAKD, CLN3, RAVER1, PLCG1, GPD1L, ENSG00000240790, FHAD1, LIFR-AS1, ACYP2, SUZ12, FBXL6, ENSG00000275468, LIAS, DPEP2NB, DYNC1LI2, AC009961.1, GPR19, ENSG00000249617, POLR3GL, ANAPC13, LINC02691,
MRPL9, ENSG00000268643, SRPRA, AC023813.1, POLN, KLHL7, BTBD2, OXNAD1, LINC02583, LYL1, BCAR1, AP000894.4, TSTD3, NEU4, RRM2B, HSPE1, PFKFB4, NME1-NME2, SLC25A33, ENSG00000231362, ENSG00000279605, VWA5B2, FOXQ1, SCAANT1, MBD3,
GMPS, HSD17B10, SRRT, MKNK2, AGPS, QPRT, SCAND3, FXYD2, RSBN1, UBL4A, RDX, DCTN6-DT, TBC1D3P7, WDR19, ENSG00000245526, PRDM4, ENSG00000273155, ENSG00000228799, VPS13B-DT, PHF5A, SUGP2, LRWD1, MCRIP1, TBX18, PLD2,
CDK5RAP1, NOP2, CTNNBL1, SPOP, BOLA3-DT, AC074044.1, MORF4L1, SEMA7A, SSBP4, ENTPD1-AS1, PIH1D1, LOC100133127, NBN, SNAP47, CIRSR, TASP1, H1-9P, DCK, ENSG00000251396, ITCH, TSPAN3, PITPNB, MILIP, CIT, RSBN1L,
TBC1D24, SPTBN1, EHHADH, SCFD1, BTG1, IGLV2-33, BPGM, ZBTB44-DT, GNB5, IZUMO2, MRGBP, MROH1, PROCA1, PSMD12, SPTAN1, GRSF1, RNA5SP152, MED1, CDK17, EBNA1BP2, LRRC28, GOLGA1, ENSG00000255234, TRIM69, ENSG00000227621,
BNIP2, METTL2A, AL133243.1, LZTS1, USP3-AS1, METTL25, CFAP119, MGME1, DSCR8, MIER3, TCEANC, SNRPB2, EDEM2, GPR85, CLBA1, SARS2, AC006213.2, ENSG00000259316, NSMCE4A, RN7SL521P, SURF4, PDCD6IP, TMEM121, RANBP2, NAV1,
AC114956.3, ATP6V1B2, FAM47E, MACO1, PTPRH, TOB1, MCRIP2, MPG, FGD3, CYP1B1, RPL23A, IGSF8, TIMM10, ENSG00000278234, TTC28-AS1, WFIKKN2, CAV2-DT, NPEPPS, CST3, ACOX3, ZNF219, EMC7, AC145285.6, DYRK3-AS1, ZNF232,
SCARNA16, SBNO2, TAF8, ACO2, LTV1, SHARPIN, MOB1B, AHCTF1, KCTD20, PDXK, ZDHHC11, MOG, KCNK16, ENSG00000280485, ENSG00000256825, ARHGAP19-SLIT1, RYR3, NXF1, H2BC15, PCGF6, TSPYL4, ZNF333, ARL5A, MOSMO, ENSG00000262302,
RNU7-27P, ARL2-SNX15, POLR2L, PRR4, VWDE, FANCB, EIF2B5, GFUS, MAP1S, STRIP1, RNF32-DT, AC092119.3, SLC16A5, CHTF18, ABL2, ENSG00000263884, MANF, ZNF562, PLPP7, ENSG00000247735, ADCY7, RCC1, NDUFA12, PRKAG2, CBL,
RPS6KA2, LSM6, NDNF, ENSG00000260714, C16orf95, WDR45B, MIR3678, ZDHHC24, JPH3, ENSG00000270269, G2E3, FAM20C, RNU6-937P, MST1L, SCRIB, LONRF2, PANK3, ZNF641, DKK1, ERN1, SUGT1P1, SLC25A3, RAB21, MED7, FKBP5,
ZSCAN16-AS1, PNPT1, VPS41, AC100791.1, PDPR, SLC25A12, ERBB3, PSMG4, LIN37, PRDX3, TIFA, ENSG00000235121, CETN3-AS1, AL137009.1, SNORA54, ZNF280C, SRRD, ENSG00000250634, ZNF534, NPHP4, AC135178.4, ARMC7, EIF4H, CYRIB, TARM1,
ENSG00000132204, ENSG00000278337, KHDRBS1, LOC101928924, CHFR, SETX, LGALS4, ERCC3, H2AC25, DNAJB13, TREML3P, AC026691.1, RIIAD1, ZNF787, TEX14, PRMT2IP, RNPEP, CFDP1, LZIC, GLCCI1, MICALL2, IGDCC3, RNU6-88P, NCAPD2, ENSG00000260281,
GTPBP8, AIRIM, AP2S1, H3-3A, LIMD1, LMNB2, AGPAT1, ZC3H8, ZNF26, HPDL, TIMM10B, PHGDH, VPS13B, ASB13, ESCO2, FBXO28, DHX36, QSER1, THUMPD3, ABTB2, PURB, DNAH2, RUFY2, RIBC1, C1GALT1C1,
NOC4L, TTC17, PDLIM3, OTULINL, TATDN2, STX6, ENSG00000180385, CDC37, SSC5D, ZNF571-AS1, HTR1E, LOC100130612, SAT2, LSM2P1, ZBED8, ENSG00000227540, ENSG00000254027, SPHK2, ENSG00000273269, ENSG00000258072, PNPLA6, AL109811.2, NOX5, GNB1, SEMA4B,
LMBR1, AL121988.1, DPH3, SF3B2, IRF9, THRAP3, SAXO6, ID2-AS1, CCDC82, TCAIM, RPGRIP1L, AC006027.1, GNB1L, PHB1, ENSG00000277460, PPP4C, USP40, DAB1, RAP2B, ENSG00000277755, NECAB3, AC010654.1, DMWD, AC018730.1, CSGALNACT2-DT,
ATM, SLC4A4, SLC30A5, MAT2A, USP30, FIGNL1, TMEM263-DT, PLA2G4D, TMEM68, INO80, GRM7, AKAP9, SMC4, CARTPT, NCOA6, RRAGC-DT, PI4K2B, HSPB9, C11orf58, CIP2A, ENSG00000259784, DDX54, PINK1, GPRC5D-AS1, SRBD1,
TRMT5, LOC105376713, C8orf76, ENSG00000259286, SEC23A-AS1, IPPK, ZNF544, KARS1, PDSS1, ENSG00000272524, ISL1, PUM1, CYP26B1, ADIPOR2, OR13C8, UNC119, ZFP37, AP3S2, TEX9, TPM3P9, RPS17P3, PTBP1, PEX11B, DYNC1H1, KIF20B,
MIR4418, MIR151B, POLR2D, RAD54L, CCZ1P1, IDI1, BLVRB, UBE2V2, TEX46, CALCOCO2, AC073263.2, MEX3D, MIR6769A, NPHP3, CMC1, TFCP2, ACBD4, NUB1, SRF, PDPR2P, ENSG00000283366, IFT122, R3HDM2-DT, C17orf100, COL18A1-AS1,
RNF138P2, RPS19, RWDD4, TCEAL9, TRIP6, ANKMY2, RNU6-1022P, GRAMD2A, RNU6-845P, ZNF17, CRYZ, ENSG00000169093, Z98884.1, GRN, WDR36, ANO8, GINS1, SREK1IP1, ZSCAN12, POLD1, MIR6761, AL035071.2, GDE1, SLC35A5, SEMA3G,
SERHL2, RDH10-AS1, MANEAL, NRIP3, RRP7BP, DNAJA2-DT, MRPS14, RN7SL454P, NAPRT, GALM, WDR41, FBXL3, ENSG00000254798, SWSAP1, ENSG00000228548, MRPS18B, VDAC2, ENSG00000255121, TRAPPC4, TPRN, CUX1, TRAPPC2, GATA2, PELP1, POLR1E,
SLC9A6, HEXIM2-AS2, KLHL24, VPS13A, SRP19, DHCR24, CRYM, ATG7, AC003982.1, UQCRC2, MCM2, AL109976.1, AP001269.4, ENSG00000261029, CXXC5, AP000997.2, HMOX2, ENSG00000259171, AC002470.1, SAMD3, RAPGEFL1, MIR4252, SEMA6B, AL139288.1, ENSG00000268869,
MORN5, HSPG2, HBP1, MIR522, GAK, ZNF384, ZNF280D, RPH3A, SNORD95, ENSG00000259353, GEMIN5, MYL12A, LMF1, PRAMEF31P, RTTN, LAMB2, IL18BP, INO80E, ZSCAN5A, GOSR2, THBS2, ENSG00000120709, TEX261, DCTN6, DYNC1LI2-DT,
MARCHF7, AC023790.2, YBEY, GPAM, TNK1, ZBTB12, TSR1, EMC3, INPPL1, MAK16, STYXL1, FAU, AC104129.1, TMEM242, DDX60L, TMED1, MIR1302-5, PRMT5-DT, ONECUT1, ZNF696, SERINC2, ANKRD31, PUM3, CCDC102B, HAUS3,
GDA, AL033528.2, ENSG00000269588, ENSG00000236405, EFL1, SNRPG, TRIM16L, HOXB-AS3, ENSG00000254860, RAB14, CMTR2, CWC27, AL157392.3, H2AC11, AL008718.2, RRM2, MCTP1, STK35, SF3A3, MITD1, ARHGAP22, LDAH, BRSK1, C15orf40, RNU6-1080P,
CREB5, ETV2, BCORL1, ZW10, RNU6-1, CNOT12, ZNF621, CHRD, BRMS1, OCLN, STXBP1, SNORD115-32, ENSG00000230481, ZKSCAN3, POM121C, PDE4D, CCDC169, ENSG00000216360, SNAPC1, CDH24, CCDC39-AS1, ENSG00000267265, H3P42, KCNJ4, GTF2H4,
MTCO2P27, ENSG00000260240, FRMD6, ACTN1-DT, ADGB, ZRANB2, ENSG00000272772, PRKCQ-AS1, ENSG00000259251, TMEM169, TARBP1, CD276, RNA5SP243, ZBTB6, TNKS2-DT, DPP7, SLC25A11, COPS7B, LMO4, MVK, TMEM139, POLR2C, RAB3IP, LYPLA1, ENSG00000274430,
MYO16, NUP54, LRCH3, RAI1, AL358613.2, EIF3M, HMGB3P16, DMTF1, MPP1, FAM20A, TRIP4, TMEM165, RAD9A, AGFG1, SYNE3-AS1, LRP4-AS1, LOC101929408, LINC02453, ENSG00000239332, ENSG00000260290, RPS20, NDE1, CCDC85C, TMEM51-AS2, TPBG,
BNIP3, RBBP4, DCPH1, ENTPD3-AS1, MELK, ENSG00000229816, ENSG00000238224, AL354811.1, ZFP41, TMEM43, AC004801.3, CASTOR3P, TWF1, RN7SL2, ICE1, GSTA4, SLC25A2, AIFM1, MZF1, KIF3A, PELI2, ABCF1, ITPRID2, AL359397.1, CDC37L1,
ZNF267, EZH2, MCOLN1, ENO1, UBASH3B, ENSG00000228181, ZSWIM8, RNA5SP377, MRPS31, RASGRF1-AS1, NDUFB9, ZDHHC7, ITPR1, FCF1, ENSG00000230564, CRTAP, ENSG00000279613, C22orf46P, ATG4A, PLA2G5, VPS37A, LRRC37A5P, ARHGAP12, LOC105274304, BLTP1,
PITPNM1, AL445685.1, PTPN1, NDUFA6-DT, AC022146.2, CCDC9, PLRG1, FBXO24, KLHL32, ZFP69B, FBXO32, STMN3, PDIA3, LINC01117, YTHDC2, LIG3, ZBTB8B, IRAG1, H3C4, RNA5SP85, SCAF1, ANKK1, MAP3K3, DHRS7, MXD1,
TDG, STMN1, DPH1, ENSG00000279650, ANKRD13C, SPAG5, ENSG00000253954, SUPT20H, RCSD1, AD000671.3, KBTBD6, URGCP-MRPS24, HIRIP3, IFITM3, CIAO3, AC027277.2, UNC50, KLF2, PAMR1, SLC38A2-AS1, LEPR, IFT140, IBTK, AC114488.3, UTP14A,
TMC8, TRAPPC2L, ETS1, IMPDH2, FSIP1, KMT2C, MSANTD1, WDR33, MRPS21, CDK10, PAFAH2, CASC3, ATP6V1C1, HIGD2B, ZBTB43, ENSG00000239614, LOC105374971, KIAA1755, RPAP3, SMURF1, HPF1, CAV2, IREB2, TRAF4, HTR7,
RITA1, SLC12A7, RNF146, SLC7A5-AS1, CEBPZOS, ENSG00000232104, C8orf44, REEP1, RPS6, SDHAF2, STX18-AS1, NSMCE1, IDH3B, COPB2-DT, TOR1AIP1, ENSG00000281010, MTERF2, NUP98, PPIB, KCNC3, DCAF13, RPL18, CFAP263, SOX9-AS1, AGL,
TMBIM1, TRMT61B, ENSG00000257252, ENSG00000273345, ENSG00000234356, VAPA, ENSG00000228700, AL392086.1, NFRKB, B4GALNT3, CYP20A1, MDH1, PKNOX1, AC010735.2, KIFAP3, COQ2, NSUN7, ZNF484, ENSG00000203321, ZSCAN29, CD59, ARHGEF7, F8, NOM1, USP32,
RFC1, ENSG00000244036, IER5, CCAR1, SWI5, PSMA1, SZT2, LYPD5, AC140725.1, ENSG00000152926, AC020922.4, CRNKL1, ENSG00000223473, CLTB, NOP56, C6orf58, NIBAN2, MAPK8, ST3GAL4, NUP42, LOC105372710, TYMS, OPRL1, ANKMY1, AL158211.3,
ZER1, AC008443.4, ZNF692-DT, RPS12P12, REEP3, ENSG00000280530, DDX11, UTP4, TP53I13, HPS4, TMOD4, SQSTM1, MDP1, RPL21P122, CREB3L4, LRRC59, SFRP5, LOC124900372, DDX1, PSRC1, ALDH9A1, MIR219A2HG, PTOV1, PHIP, MYH9,
RPP38-DT, NCOA3, GLUD1P2, INTS6L, VBP1, SQOR, AGBL5, GALK2, AKT2, TMED8, GABPB1, SLK, ENSG00000274817, C5orf15, AC137630.3, SDF2L1, TSC2, ANKS1B, SKA1, PLCH1, BTD, SLC38A4, CRIP1, ZNF598, PSMA7,
POLH, CHMP2A, FBXW9, RPL7AP57, AP001437.1, ENSG00000243538, RBMX2, MAN2B1, TTC9C, CCZ1, FAM41C, NPFFR2, ASXL1, ENSG00000220804, UBE2E1, TTC39A-AS1, ZBED1, RAB3IP-DT, MRS2, FAM87B, LINC01703, ZNF283, HRAS, PSMB1, HS3ST3B1,
ZNF529, CBX5, MRPL42, OR8A1, ENSG00000267322, CLHC1, MAP3K11, CLPP, SKA3, RPS27L, ENSG00000251026, SPESP1, LINC00933, UCK1, PHF20L1, MMD, MAPK1, AC068205.2, ALDH3B2, ENSG00000228327, ENSG00000233836, NDUFV3, DNAJC8, AP000547.3, MICU1,
WASHC5, ACTR6, ENSG00000249249, NALT1, AC100778.3, AL137802.2, PIP4K2A, ZACN, RNF13, ERMP1, FAM120AOS, COG2, RPAP2, TRIM45, MAN2C1, WTAP, ENSG00000269153, IMMP2L, AKR1A1, RGMB, ENSG00000237436, RNF39, ZNF185, NDUFAF6, FAM86EP,
AC012309.2, TRIM68, CASP9, AJUBA, LDAF1, STMND1, MAP3K21, C14orf93, ENSG00000197912, RPL39L, ZBP1, CERT1, METTL5, ENSG00000203441, NAXE, HSP90B1, EPB41L5, ZNF316, MAP3K12, MEIS2, B3GALT6, UROS, WHRN, LINC02539, DDX11L5,
GCLC, NT5C, ENSG00000261691, LOC643014, TOP6BL, PRPF39, TBX4, MTHFS, TAF5L, MBLAC1, RNU6-760P, HMGXB4, CLDND2, MRTFB, MICOS10-DT, PPIL3, CCDC148-AS1, TMEM11, PPP5D1P, NSA2, CDCA2, ENSG00000270706, VAMP8, PES1, LPCAT4,
ARHGDIG, SDAD1-AS1, YES1, HDAC1, ZNF431, XKR9, POLR2M, ATP5F1D, ZNF442, ENSG00000256030, BLCAP, LUZP1, PCBD1, LINC01718, THBS4-AS1, METTL17, GOLGA3, HNRNPA3P2, PDE3B, MIR645, PEX11A, OR4B1, FSD1, ENSG00000227718, LINGO1-AS1,
NUDT2, LINC01494, LRRC8B, CNPY2, ILKAP, PLD3, ANAPC11, LRP4, BCL2L13, OXSM, SCAPER, LINC02720, STARD13, GMFG, GRK5, TK2, EAF2, ENSG00000267173, ZNF589, H3C12, AC010632.2, AC008808.2, MCM4, PAQR5-DT, RABGEF1,
ENSG00000250613, PACS1, COL6A4P1, PPCDC, ANXA7, SLC44A2, ZKSCAN8, BYSL, ZBTB41, LINC01116, NAA25, ZSWIM4, DLD, LEMD3, DHX29, TUBE1, SRL, AC069503.3, ZMYM5, GGNBP2, ORC1, NAE1, YKT6, ENSG00000259953, TVP23B,
ADAMTS6, SLC38A4-AS1, ENSG00000254732, SPPL2A, KMT5C, E2F3, TIMELESS, SUPT6H, R3HCC1, RNU6-1017P, DNAAF19, FARP2, VPS37B, NGDN, PRPF3, ENSG00000279075, ENSG00000267191, GPR63, CCNC, CUL5, NUP58, PSIP1, VPS51, ENSG00000250938, ENSG00000268133,
PEX6, CCT2, FKBP4, CCDC47, ETFB, RPL27A, ENSG00000260093, RMND5B, AASDH, SPIRE1, ZNF561, NSMCE1-DT, ENSG00000214900, FBXO46, BOLA2P3, NUP93-DT, LOC124904710, FCHSD2, ENSG00000264148, SPATA2, NELL1, EPB41, ENSG00000223734, ZNF576, ENSG00000227072,
ENSG00000261348, FALEC, ZCCHC9, GABBR1, PFKM, RRAGA, AC017083.1, UMOD, POLR3D, ACACA, TRAM2, QKI, ARID2, SRSF9, RRP1B, FTH1, TRAM2-AS1, DENND5A, AC020765.2, ZNF827, TMEM214, ZNF554, ZNF266, DHTKD1, TMEM267,
GNE, MLEC, IL17RA, ENSG00000230681, AL137856.1, APBA2, ENSG00000224365, NECAP2, ANKDD1A, SNHG7, VPS39, KHK, ZSWIM5, ENSG00000229766, NCOA7, SNRNP40, BTBD1, AC024257.5, FASTKD3, AC073842.2, ENSG00000273299, HMBS, ZNF540, APC, DENND6B,
AAMDC, AP2M1, DRC4, CCZ1B, NSUN5, KSR1, POFUT2, AP001178.1, PRMT6, NUP155, PAX8-AS1, ITPR2, DCUN1D1, DPP3, ENSG00000271741, KIF27, MTMR7, ENSG00000250159, HOXC13, ENSG00000227543, KDM6A, MZT2B, AP5Z1, BMS1P4, U2SURP-AS1,
PAXIP1, KLHL11, TNFAIP8, ZNF493, ELANE, NDUFA9, TSPYL2, ENSG00000244573, C1orf35, UFD1-AS1, AL732314.6, IRAG1-AS1, AL162412.1, HYPK, ENSG00000267681, GUCD1, CAAP1, TOMM22, PELP1-DT, CLIP2, SELENOS, C6orf52, ZWINT, DESI2, NAA15,
LINC01558, ENSG00000213148, TMEM223, SRSF11, ENSG00000267852, TMEM117, NOL6, SUCLG1, SLC52A2, ENSG00000276923, RPS10-NUDT3, ENSG00000260101, KLF13, ANAPC1, SLC49A3, THAP5, AC128709.3, SKIC8, FNDC3B, NANS, HSPA1A, ENSG00000281873, KCTD3, SNORD55, STAT2,
SMTN, FBLN1, SLC41A1, NEIL3, B4GALT7, CENPQ, MIR320A, TAF5, TSNAX-DT, OTOF, TIMM13, CCND3, STK16, TRA2A, SLC40A1, PDIK1L, RNF114, TPST2, PEF1, ENSG00000181977, FOXB2, ENSG00000255968, KLHL42, AC011466.3, DDX55,
ENSG00000232480, DUS1L, ENSG00000229220, GPX3, TGS1, WDR12, TMSB4X, RDM1, COPS8, PDXP, CYP4F2, Metazoa_SRP, BBS10, TMEM64, ENSG00000250114, CPT2, ALG1L2, RPL27P11, RPS29, R3HCC1L, FAM3A, WARS2-AS1, EPN1, WDR48, AFG3L1P,
INPP4A, BTNL9, MINCR, MIR887, PAQR8, MYNN, TBC1D14, SH3GLB2, BDNF-AS, AC007663.3, PRKDC, TMA16, PKD1L2, DORIP1, ARHGEF16, SSR3, DNPH1, SOAT2, ASNS, CDC42BPA, TRG-AS1, THAP6, AAGAB, PCHILR, ZNF830,
CCDC136, ENSG00000280233, TWF2-DT, RNU12, USP44, LINC01890, BCL2L2, RNA5SP21, CLYBL, GPR107, ENSG00000269921, CELA2B, NLGN1, BACE1, KCTD1, NMT1, PDCD2L, SCGB3A1, ST3GAL6, ENSG00000229704, PPP1R8, AC004895.1, LARP4, REDIC1, VAPB,
WDR59, AC084824.4, NOL11, NOL8, WDTC1, SCAF11, AC008743.1, ENSG00000270435, ENSG00000256176, AP4E1, ENSG00000270673, MBD4, SPECC1-DT, AL359878.1, NCKIPSD, NOSIP, FAM13C, GPBP1L1, AL354979.1, CALCR, KPNA2, ZBTB44, ENSG00000272086, PSMC1, H2BC7,
FANK1, ELOB, RAB22A, P3H1, TP53TG1, GPAT3, ADGRL1, P3H2-AS1, MICU2, SAV1, PIEZO1, PLEKHA8, ENSG00000004866, GYPC, APOM, LMBRD2, AC013472.3, THOC2, PJVK, ENSG00000230258, MIR4470, CLCN3, LINC01431, MIR6781, UBL7,
ENSG00000260213, SECISBP2L, ENSG00000259580, ZSCAN26, ADAM10, PLK4, ABCD4, P3H2, PPP2R5E, CNPY1, RSRP1, ENSG00000261242, PMS1, COPS9, E2F5, TASOR2, CLK3, TZMP1, DPY19L4P2, ENSG00000256293, STARD7, SARM1, RBM28, ALG11, GPKOW,
C1orf122, ENSG00000249669, ZDHHC22, TRAPPC14, SETD5, TAT-AS1, RARS1, USP6NL-AS1, ENSG00000226043, PIGL, AL354919.2, TTC36-AS1, FCRL5, FTX, HPS1, MYCL, TRMT112, PIM3, GTPBP4, PTPA, ECHDC2, ENPP3, GLRX2, EPHX1, GDAP2,
TRIM39, CCDC107, WDR89, R3HDM4, MTARC1, OCEL1, SBDSP1, FANCA, ANP32A, DGKZ, TPP1, C9orf163, LINC03048, PSMA6P3, DECR2, AL022341.2, TM2D2, PLK1, HFM1, TRIM37, NOP10, HNRNPH1, TMEM114, AC067750.1, PSMD10,
RAF1, ENSG00000258674, SPTLC1, EIF4A1, AC104123.1, CSH1, LILRA2, RTL8C, PCM1, RPL13P12, ENSG00000283352, TTLL7, AL590438.1, UQCC2, TAF10, LINC03126, USP6NL, RASSF7, CDIPTOSP, RNF187, SERPINB8, GRPEL1, PCED1B, NRARP, MIR4482,
SOCS6, PSME4, CDH3, HMGN4, CCT6P3, MYL6B, KRT5, SSB, POMGNT2, ALDH4A1, NUDCD1, ENSG00000224505, SCNN1B, PDLIM7, FAM234A, TBC1D30, AC009118.2, ZBTB4, CSTPP1, SRRM3, MAP2K5, OR4C10P, DAP-DT, ENSG00000248993, TMEM101,
NFYA, LMAN1, GPATCH11, ENSG00000227257, GNB3, SLC26A8, CBX7, ENSG00000266575, SYNE2, CAPRIN1, PLEKHM3, VCPIP1, IL4I1, AL049597.2, ACTMAP, TXNL4A, MCCC1, NAGPA, EIF3G, ZNF230, ODAD3, VPS9D1-AS1, TPK1, SPRTN, YIF1A,
AQR, EIF2S3, FUNDC1, ATP1A1, DLX4, SORBS2, STUB1-DT, ZNF473, TAF2, TEAD1, ESD, ENSG00000248780, ZNF582, TMSB10, ENSG00000279865, REPIN1, BCL6, CERS6, DDX31, PRRC2A, MICAL3, ZNF487, AJ003147.1, SLCO3A1, IDH1-AS1,
ARMCX5, PTPMT1, PATL1-DT, PCNX3, MAPK8IP3, NCOA4, SERTAD1, PDS5A, GLOD4, IL6ST, LOC124900540, MIER1, SART1, CARD19, ENSG00000227907, IRX6, DPY19L4, TNPO2, CSH2, UBXN11, SMIM32, ELOF1, STK40, RSPO3, WDCP,
RCHY1, ENSG00000283515, ENSG00000145075, CSTF1, LRBA, KRTAP17-1, ZNF420, ENSG00000132832, LINC03234, ENSG00000273512, ENSG00000242314, RPS6KB1, RPL41, SLC35D2, GEMIN8, LOC102723566, DBT, ENSG00000280158, MNT, TPRXL, PCTP, NDUFS5, SNHG26, RNFT2, PPT2-EGFL8

Factor: MAPK14 (mitogen-activated protein kinase 14)
